GO Biological Process 2018
Organism: Caenorhabditis elegans
Source: WormEnrichr
Each entry lists genes annotated to a Gene Ontology biological process.

## regulation of actin nucleation (GO:0051125)
Genes: B0280.2, F54C8.7, C31C9.6, wsp-1, Y57G11C.22, wip-1

## SRP-dependent cotranslational protein targeting to membrane (GO:0006614)
Genes: sec-61.B, ZK512.4, F37F2.2, srpa-72, tram-1, sec-61.A

## regulation of protein modification by small protein conjugation or removal (GO:1903320)
Genes: F22B8.7, sao-1, cdr-2, T26E3.6, cand-1, mnk-1, elks-1

## regulation of DNA recombination (GO:0000018)
Genes: xpd-1, xpb-1, rtel-1, figl-1, msh-6

## cofactor transport (GO:0051181)
Genes: slc-25A29, hrg-3, hrg-4, hrg-1, R07B7.10

## glucan catabolic process (GO:0009251)
Genes: aagr-2, aagr-1, pygl-1, aagr-3, agl-1

## cellular polysaccharide catabolic process (GO:0044247)
Genes: aagr-2, aagr-1, pygl-1, C33G3.4, aagr-3, agl-1

## Mo-molybdopterin cofactor metabolic process (GO:0019720)
Genes: moc-6, moc-3, moc-1, lin-46, moc-5

## DNA-templated transcription, elongation (GO:0006354)
Genes: cdk-12, elof-1, tceb-3, cdk-9, spt-5, spt-16, pbrm-1, C27F2.10

## glucosylceramide metabolic process (GO:0006678)
Genes: gba-1, cgt-1, gba-3, gba-2, gba-4, cgt-3, cgt-2, T06C12.12

## lipid translocation (GO:0034204)
Genes: rfth-1, tat-1, tat-2, tat-3, tat-4, tat-5, tat-6

## water-soluble vitamin metabolic process (GO:0006767)
Genes: pnc-2, pnc-1, C25G4.2, dhfr-1, cblc-1

## mitochondrial respiratory chain complex I biogenesis (GO:0097031)
Genes: nuaf-3, ndus-8, ndub-3, F56B3.11, nduf-7, nuaf-1, nuaf-7

## peptidyl-methionine modification (GO:0018206)
Genes: natc-2, natb-1, hpo-29, F30F8.10, cra-1

## regulation of helicase activity (GO:0051095)
Genes: mtss-1, msh-2, rpa-1, rpa-2, msh-6

## peptidyl-asparagine modification (GO:0018196)
Genes: uggt-2, uggt-1, ostb-1, stt-3, ZK686.3, ribo-1

## acylglycerol catabolic process (GO:0046464)
Genes: atgl-1, D1054.1, lipl-4, B0524.2, dagl-2

## phosphatidylethanolamine metabolic process (GO:0046337)
Genes: psd-1, mboa-6, cept-2, ept-1, cept-1, nape-1, nape-2

## non-recombinational repair (GO:0000726)
Genes: cku-70, lig-4, pot-2, mrt-1, pola-1, brc-2, cku-80, him-6

## primary alcohol metabolic process (GO:0034308)
Genes: D2063.1, adh-1, nape-1, sodh-2, nape-2

## cellular response to acid chemical (GO:0071229)
Genes: ragc-1, sesn-1, lmtr-2, raga-1, daf-15

## nuclear RNA surveillance (GO:0071027)
Genes: eol-1, exos-4.1, exos-4.2, exos-7, exos-8, exos-9, crn-5

## folic acid-containing compound metabolic process (GO:0006760)
Genes: mai-2, mai-1, dao-3, C25G4.2, Y106G6E.4, dhfr-1

## mRNA cleavage involved in mRNA processing (GO:0098787)
Genes: R06C1.4, cpsf-4, cpf-2, cpsf-3, fipp-1

## cellular lipid catabolic process (GO:0044242)
Genes: Y87G2A.2, D2021.4, C17C3.3, lpin-1, F25E2.3, C37H5.13, C17C3.1

## tRNA catabolic process (GO:0016078)
Genes: exos-2, exos-3, exos-7, exos-8, exos-9, gld-4

## nuclear polyadenylation-dependent ncRNA catabolic process (GO:0071046)
Genes: exos-2, exos-3, exos-7, exos-8, exos-9, gld-4

## cell cycle G2/M phase transition (GO:0044839)
Genes: cdc-25.1, cdc-25.2, cdc-25.3, cdc-25.4, skpt-1

## monovalent inorganic anion homeostasis (GO:0055083)
Genes: kcc-3, nkcc-1, F10E7.9, B0303.11, T04B8.5, kcc-1, kcc-2

## aspartate family amino acid catabolic process (GO:0009068)
Genes: got-2.1, R102.4, cec-10, got-2.2, C27A7.5, srdh-1

## glucosamine-containing compound catabolic process (GO:1901072)
Genes: cht-4, cht-1, T03F6.3, chil-10, F59B2.3, chil-14

## regulation of regulated secretory pathway (GO:1903305)
Genes: snt-1, snt-2, snt-3, snt-4, snt-5, snt-6, snt-7

## chondroitin sulfate proteoglycan metabolic process (GO:0050654)
Genes: glct-3, glct-2, glct-1, sqv-8, glct-6, glct-5, glct-4

## medium-chain fatty acid metabolic process (GO:0051791)
Genes: abhd-3.2, abhd-3.1, acdh-7, acdh-10, acdh-8

## circulatory system development (GO:0072359)
Genes: elt-4, elt-1, end-3, elt-2, elt-7, elt-6, end-1, egl-18

## regulation of mRNA metabolic process (GO:1903311)
Genes: emb-5, phm-2, spk-1, rha-1, F13B12.1

## DNA-templated transcription, termination (GO:0006353)
Genes: mdt-18, ssup-72, rpoa-12, rpc-11, pcf-11, cpsf-3

## hexose biosynthetic process (GO:0019319)
Genes: pck-1, pck-2, pck-3, tpi-1, gpi-1, fbp-1, pgk-1

## glutamine family amino acid catabolic process (GO:0009065)
Genes: glna-1, glna-2, glna-3, cec-10, C27A7.5

## dicarboxylic acid biosynthetic process (GO:0043650)
Genes: got-1.2, glna-1, glna-2, glna-3, K07E3.4, W07E11.1

